Disease: 46,XY complete gonadal dysgenesis
Species: Rattus norvegicus
Database: Alliance of Genome Resources disease annotations
Description: A gonadal dysgenesis that is characterized by a normal 46,XY karyotype along with a progressive loss of germ cells on the developing gonads of an embryo.
Identifier: DOID:14448
Synonyms: 46,XY DSD/46,XY CGD; 46 XY gonadal dysgenesis; 46, XY Gonadal Sex Reversal; 46,XY sex reversal; Pure Gonadal Dysgenesis 46,XY; Swyer Syndrome
Parent terms: is a gonadal dysgenesis; is a 46, XY Disorders of Sex Development
Child terms with annotated genes: congenital adrenal insufficiency (1); 46,XY gonadal dysgenesis with minifascicular neuropathy (1); 46,XY sex reversal 6 (1); 46,XY sex reversal 9 (1); 46,XY sex reversal 3 (1); 46,XY sex reversal 8 (7); 46,XY sex reversal 7 (1); 46,XY sex reversal 10 (1); 46,XY sex reversal 5 (1); 46,XY sex reversal 2 (1); 46,XY sex reversal 1 (2); gonadoblastoma (4)
Evidence codes: IEA electronic annotation

Associated genes (4):
- Dhh (desert hedgehog signaling molecule): implicated via orthology, IEA based on DHH (Hsa); IEA based on Dhh (Mmu)
- Dhx37 (DEAH-box helicase 37): implicated via orthology, IEA based on DHX37 (Hsa)
- Sry (sex determining region Y): implicated via orthology, IEA based on SRY (Hsa)
- Sry3A (sex-determining region Y protein 3A): implicated via orthology, IEA based on SRY (Hsa)

Further genes annotated to more specific terms (18):
- Akp3 (alkaline phosphatase 3, intestine, not Mn requiring)
- Cyp11a1 (cytochrome P450, family 11, subfamily a, polypeptide 1)
- Alpp (alkaline phosphatase, placental)
- Akr1c19 (aldo-keto reductase family 1, member C19)
- Map3k1 (mitogen-activated protein kinase kinase kinase 1)
- Akr1c3l1 (aldo-keto reductase family 1 member C3-like 1)
- Akr1c1 (aldo-keto reductase family 1, member C1)
- Nr0b1 (nuclear receptor subfamily 0, group B, member 1)
- Akr1c13 (aldo-keto reductase family 1, member C13)
- Cbx2 (chromobox 2)
- Akr1c14 (aldo-keto reductase family 1, member C14)
- Zfpm2 (zinc finger protein, multitype 2)
- Alpi (alkaline phosphatase, intestinal)
- Alpl (alkaline phosphatase, biomineralization associated)
- Akr1c2 (aldo-keto reductase family 1, member C2)
- Nr5a1 (nuclear receptor subfamily 5, group A, member 1)
- Sox9 (SRY-box transcription factor 9)
- Akr1c12l1 (aldo-keto reductase family 1, member C12-like 1)
